# melatonin biosynthetic process (GO:0030187)

Organism: Homo sapiens
Source: miEAA, GO Annotations indirect mature

microRNAs (1):
- hsa-miR-183-5p
